PTPRO (Homo sapiens): relations recorded in MSigDB transcription factor motif sets

PTPRO has its expression controlled by FOXJ2; IRF1; LEF1; LHX3; MEF2A; NKX2-1; POU3F2; STAT5B; TCF3; VSX1.